# myoblast migration involved in skeletal muscle regeneration

Organism: Bos taurus
Source: Gene Ontology annotations
Aspect: biological process
Evidence codes: IEA electronic annotation; ISS sequence or structural similarity

The process in which a myoblast migrates along an entire fiber to the site of injury. A myoblast is a mononucleate cell type that, by fusion with other myoblasts, gives rise to the myotubes that eventually develop into skeletal muscle fibers.

Genes annotated directly (2):
- ANXA1 (annexin A1): involved in, IEA
- MSTN (myostatin): involved in, ISS; IEA

Identifier: GO:0014839
Parent terms: is a myoblast migration; part of skeletal muscle tissue regeneration
